Set: skin cancer
Species: Homo sapiens
Database: Harmonizome dataset DISEASES Text-mining Gene-Disease Association Evidence Scores
Description: An integumentary system cancer located_in the skin that is the uncontrolled growth of abnormal skin cells. (Human Disease Ontology, DOID_4159)
Set type: disease
Association: gene-disease associations from automated text-mining of biomedical literature
Measurement: association by text-mining

Genes (904):
PTCH1, TP53, MC1R, KRT20, SMO, GLI1, XPC, SHH, CLEC2A, XPA, GLI2, POLH, ERCC2, PTGER4, ENO2, KRT15, PIP, KRT7, PCNA, TYR, PTGS2, TMC8, OCA2, HRAS, CDKN2A,
SYP, KRT14, DDB2, SMNDC1, MLANA, TLR7, AKT1, TMC6, CASP3, ODC1, PTCH2, ERCC4, CDH1, NMS, IVL, EGFR, DAND5, ERCC5, FOXO4, KRT5, PHLDA1, NKX2-1, SUFU, CCND1, CHGA,
KRT8, KRT17, PLIN2, MTOR, JUN, BAX, VDR, GSTA4, MMP9, MSH2, GSTA2, MITF, GSTA1, GSTA3, DDB1, CD34, ERCC1, SLC45A2, NRAS, ERBB2, XRCC3, FASLG, MMP2, KRAS, GSTT1,
GSTT4, FOS, MMP1, KRT35, CD68, SPPL2B, CDKN1A, GSTM1, FERMT1, MCC, CASP8, STAT3, IHH, GSTM3, CYLD, TNF, MIA, KRT10, LORICRIN, ERCC3, NOTCH1, BIRC5, AR, SLC30A9, POLM,
GLI3, CD4, IFNA1, S100A7, PARP1, MLH1, CASP9, ZNF189, TERT, NCAM1, PADI6, CDK4, CIMAP1A, KIT, ESR1, AKT3, ASIP, WNT5A, TYRP1, DET1, FOXN2, CHEK1, BNC1, ODF4, BCL2,
ARHGEF10L, KIF4B, ZNF254, CAT, PLAAT4, MDM2, CABIN1, IFNA2, OGG1, HLA-B, POMC, B3GAT1, EXOC2, VEGFA, ZNF410, KLK3, DNTT, ANXA5, CLPTM1L, CNN2, SERPINB13, ABCB5, TNC, PTEN, TARS1,
APAF1, ZHX2, IFI27, MMP13, GNAQ, KRT1, MMP19, CD44, CDH2, IFI35, CTLA4, PGR, FOXE1, MMP11, TRIM16, CTNNB1, MIB1, RGS22, HPGD, FOXL1, WNT2B, ARAF, BCL2L1, AHR, CCNB1,
NFE2L1, UBAC2, TNFRSF1B, FOXF1, KEAP1, HERC2, TGFB1, EBF3, DCT, DHH, POLR1F, TRIM41, ATM, FOXN1, TSPAN13, KLF10, PAX5, KITLG, PNISR, DSG3, SOD2, BNC2, FOXD4L1, FOXD4L3, FLG,
GSTP1, CARS1, RHOU, NES, MMP21, FOXM1, PDGFRA, ZNF396, MECOM, GTF2H5, ITGA6, LYZ, KRT16, RHCE, CASP14, TSSK4, DPH3, KRT31, TARBP1, XRCC1, MOCOS, IRF4, MSH6, IL10, ACSM1,
LGTN, BMI1, COP1, KRT4, SNAI2, CYP1A1, OXTR, MICOS13, RASA1, OR10X1, GADD45A, EIF4A2, MMP3, NQO1, PRKD1, MMP7, NFKBIA, S100A2, GZMB, TNFSF10, CUL4A, RAC3, BRAF, CDC25C, SLC30A1,
RAC1, AQP3, MUC1, THBS2, KLF4, FN1, POU3F2, HLA-C, MAPK8, SLC24A5, COX7C, HBA2, DIS3L, HUS1, NPS, ICAM1, UBE2J1, SST, HLA-A, MKI67, MMP10, UVSSA, LALBA, CDK2, PTHLH,
RB1, SEC23IP, CDC25A, FOXJ3, GNG2, PCSK6, SIRT1, FGF2, FYN, SMUG1, HBA1, FOXD4, SMAD2, GPX5, RRAS2, GPX4, SOX9, SRR, DSG2, DNAJC10, FOXC2, IL6, SMARCA2, GPX1, VPS39,
RPS6KA5, CYP2D7, CD99, POU4F3, S100B, RHD, CRLF3, MUC6, TLR8, S100A9, COL7A1, RAD23B, MCAM, CYP2D6, CCND2, ZNF146, REV1, MRTFA, CCL27, PSPH, CTSC, AIFM1, H2AX, FOXB1, NUAK1,
CD163, PAQR3, PAX7, TWF1, NR1D1, IKBKG, CALML3, FHIT, PIK3CA, PDPN, ATF3, MAP3K8, TRIM27, S100A6, PLIN1, TCHH, ADCY2, FOXP3, CDK1, MCM7, MAPKAPK2, CDK6, BICRA, VEGFC, GPR78,
MUC5B, DMKN, MCM4, SPATA19, CAPZA2, H3C13, H3C14, H3C15, ABCB8, G3BP2, CXCR3, PROM1, FOXN4, ASCL1, MUC2, LGALS3, GPR135, FAIM2, LYVE1, SRC, CD37, ERCC6, CD63, BCAP29, RCC2,
JUP, ANGPTL2, TEX101, LGR5, CXCR4, PAX2, B2M, GSTO2, FZD2, THBS1, CD53, PANX3, TTC34, PMEL, IGFBP7, FUT4, IL2, NFE2L2, TGFBR1, MAPK3, RBP1, FNDC1, SAP18, AURKA, APRT,
ARHGAP9, RAD18, PODN, SRSF6, MAPKAPK5, GPR148, PERP, HHIP, PMS2, EWSR1, SKI, RPS6KB1, TBX1, PREX2, PDGFRL, KRT18, DSCR8, MIR203A, DYNLT4, FOXK2, ELAVL1, CD151, HLA-G, MYO1B, COL17A1,
HIF1A, VASH2, RARG, COX5B, IGF1R, IFRD1, GTF2H4, ST7L, ATOH1, KRT34, LPAR4, SMAD4, RAP1GAP, CELSR3, CXCL12, LGALS7B, ANAPC1, RBP2, MMP14, RPL15, MIR191, TRPA1, IRF1, MAPK14, NFAT5,
NGFR, HIP1, TP63, MMP26, CDX2, EI24, NUCKS1, ESR2, TPD52, TGFBR2, CRIP1, FOXR1, DSG1, RPTN, EDAR, MCM3, LGR6, AKAP12, GRHL3, ATR, TYRO3, DESI2, LPAR5, ABCB10, HMOX1,
RBMXL1, BCAM, UBE3A, CXCL8, HPD, C1QBP, HOXC13, TST, MIXL1, JAG2, HCAR2, AANAT, MMP12, HRNR, MMP8, ATG5, FOXP4, TPCN2, SMAD3, CASP7, IFNA8, PTTG1, FRMD3, BANF1, CD86,
ANKRD6, PAX3, KISS1, CSPG4, EIF4EBP1, DNAH8, LAMB2, DES, MUC19, CDKN1B, MMD, MAPKAP1, CADM2, SH3GLB1, MED25, GNA11, FOXD2, F8, CRYZ, RIPK1, RNF139, FOXA2, PASD1, DGKB, ODF1,
TIMP1, APOBEC3A, RER1, SAP30, WIPI1, NKD2, KRT38, DDX21, H2AC14, H2AC7, PROKR1, IFNK, AKT2, CTTN, H2AZ2, H2AB2, H2AB1, MACROH2A2, ENO1, H2AC12, H2AJ, RNASEL, IFIT1, PLK1, ADAM17,
RASSF10, H2AC17, GSTO1, EIF4EBP2, ANXA1, FBXW7, PPARG, CTNNAL1, GPC3, PRKN, SFN, H2AC8, H2AC4, S100A3, MAPK9, UBE2G2, CCNH, H2AC11, MYCL, ABHD16A, HLA-E, MRTFB, IFNA21, LINC03124, S100A4,
AS3MT, S100P, FAT2, PEBP1, KDM4A, PTH, PYGB, PYGL, DCD, MLPH, HMGCS2, PYGM, FABP7, MMP16, CALD1, SPRR3, SPRR1B, EZR, CRABP2, ST3GAL1, KRT9, CST6, CEP43, FH, DIS3,
PMS1, PTH1R, EFNA1, REEP5, AKR1C3, PLD1, MTAP, PRLR, USO1, ALDH7A1, PTPRC, KRT19, IFNB1, KYNU, SLC25A16, GPANK1, SMARCB1, ANXA11, MB, XPR1, ABHD5, F9, CENPF, CELSR1, PRICKLE2,
ANXA6, GATA3, FAT3, NLRP1, MTNR1A, DAAM2, LEF1, SDC1, ST6GAL1, NOVA1, F7, SLC7A5, UBA52, WDFY2, PRICKLE1, NME4, NME3, NKD1, FAT4, PIAS4, CD3D, CEACAM1, BAK1, BAD, TDO2,
AGO2, CNN1, ACRV1, DMBT1, MYDGF, KIR2DL3, TFAP2A, CST4, CDH3, PML, ETV3, CIB1, GNA15, ANK1, SLC1A5, CASP6, TIMP2, PLA2G6, KIF4A, GREM1, ATF2, MCM2, DST, KIR2DL1, VIM,
ALK, KIF27, CD5, ITGAX, SFRP5, HOXC4, HTN3, ITGB3, ATRN, CSTA, CALB2, GNLY, MYC, FEN1, MCOLN1, KIF7, FAM120A, HLF, KIF20A, KCNAB2, ZNF135, FOXO6, FGFR4, TPM3, TWIST1,
MANEA, FOXN3, PIN4, FOXI1, MYEOV, PDLIM7, IGFBP6, SERPINB4, SORD, MFGE8, MET, OSM, FOXF2, FOXA3, MIR181C, ENG, IARS1, CDC45, MIR183, MAGED1, NFKBIZ, NEXN, OAF, KRT2, COX5A,
RDX, PXDN, FTL, FTH1, FOXJ2, RPS6, TRIM29, CELSR2, DAAM1, PRAC1, TCF21, PDZD4, FDFT1, POLD1, COL1A1, RASSF1, WNT5B, VANGL2, MAG, DVL3, VANGL1, FZD6, PGLYRP1, TRIM32, KERA,
DKK2, MCM5, SH3GL1, TFDP3, NOTO, CD83, DVL2, MMP28, TPM1, TCF12, CALCA, SMS, RASSF2, MCM6, PROK1, TICAM2, PDGFB, PDXK, CRYAA, TPRG1L, PTPRG, BCL2A1, CYP17A1, KPNA2, WNT11,
GRK1, RORA, CTNNA3, MTNR1B, HAS3, KIF3A, STAT5A, ACR, TAGLN, CTSH, CTNNA1, LGALS1, KLK8, FAT1, EHF, AMFR, CRTC1, CARD17P, MST1, ROBO1, DVL1, LTF, ADAM9, YAP1, SLC2A1,
NKX2-2, STAT2, ITGA5, AMACR, MAML2, EBF1, SKP2, TLR9, PGRMC1, ID1, SFRP4, PROKR2, PDCL, HLA-DQB1, RARRES2, SIRT6, PIK3C2A, EPHA2, SOX11, SEBOX, ANGPTL4, ADH1A, ITGA2, SCN10A, DKK3,
CD27, IFNA17, GFAP, HSPH1, SLC71A1, IDH3G, MCRIP2, MVP, TMEM11, MSN, CRYAB, CLEC1B, ETV6, CALR, GAPDH, KALRN, WIF1, SFRP2, IDH3A, HES1, MAPT, RCVRN, CCDC34, IGF2BP1, MAP2,
PI3, GP5, NME2, TGM3, ERP29, CSNK1E, HMGA1, IDH3B, FRZB, FOXQ1, CCND3, ETS1, NTSR1, JAG1, MAML1, FOXH1, FOXP2, NMU, FST, AVP, CALM3, CALM2, PROK2, IGF2, RAB23,
FXYD5, GZMM, AREG, CALM1, FOXE3, RALA, NLRP3, TNKS2, GRM1, HAL, OGFR, ECEL1, WIPF2, IFIT2, DEK, GNB1L, DSP, PPP4C, ANKRD11, ASMT, ERCC8, CSTB, CDR2, MGST1, IFI44L,
CDC42, ZFHX3, GSR, AMBN
